# Endometrial stromal sarcoma

Organism: Homo sapiens
Source: Enrichr library Rare Diseases AutoRIF Gene Lists
Set type: genes associated with a disease
Resource: https://amp.pharm.mssm.edu/geneshot/

Genes (225):
ACTA2, ADM, AFDN, AFM, AFP, AHR, ALB, ALK, AMFR, AMHR2, ANLN, ANO1, APC, ARID1A, ATF2, ATM, ATR, ATRX, AURKA, B2M, BAD, BAP1, BARD1, BCOR, BCORL1,
BCR, BLM, BMI1, BOLL, BRCA1, BRCA2, BRD8, BRIP1, C3, CALB2, CAPN6, CCL2, CCL3, CCL4, CCND1, CCND2, CCS, CD34, CD4, CD44, CD68, CD82, CD99, CDH1, CDK4,
CDKN1A, CDKN1B, CDKN2A, CEACAM5, CHEK1, CHEK2, CHIA, CIC, CLEC14A, COMT, CPM, CREBBP, CTNNB1, CYP19A1, DCC, DST, DUX4, ECEL1, EED, EFNB3, EFS, EGFR, EIF4EBP1, EMILIN1, EP400,
EPC1, EPC2, ERBB2, ERG, ESR1, EZH2, EZHIP, EZR, FABP3, FANCA, FAU, FES, FLI1, FOXL2, FZD6, GAN, GCGR, GEM, GFAP, GREB1, GSS, HDAC1, HDAC2, HDAC7, HDAC8,
HGF, HGS, HMBS, HMGA2, HPRT1, ICAM1, IFITM1, IGF1R, IGFBP3, INA, INHA, INS, IRF4, ITM2A, IVL, JAZF1, JPH2, KIT, KL, KLF4, KRAS, KY, LEF1, LPL, LSS,
LUM, MAL, MALL, MBTD1, MCAM, MDM2, MEAF6, MED12, MIB1, MIP, MITF, MKI67, MLANA, MLH1, MLN, MMP2, MOS, MRE11, MSH2, MSH6, MTF2, MTOR, MYC, MYOD1, NACC1,
NAV2, NBN, NCOA2, NEFM, NF1, NMB, NODAL, NOTO, NPW, NUTM2A, NUTM2B, OAT, PALB2, PAX8, PCNA, PDGFB, PDGFRA, PDGFRB, PGR, PHF1, PIK3CA, PKHD1, PKP3, PLAG1, PMS2,
PPARG, PRC1, PRKAR1A, PTEN, PTGS2, PTH, PTHLH, RAB23, RAD50, RAD51, RAD51B, RB1, S100P, SACK1F, SEMA4D, SFRP4, SLC7A10, SMARCA4, SRC, SS18, SSX1, STAR, STH, STK11, STS,
SUZ12, TAGLN, TBP, TCP11, TFE3, TGFB1, TLE1, TLE5, TNF, TP53, TPM3, TSC1, TTR, TYR, UBC, UCHL1, URAHP, VIP, WNT4, WNT5A, WNT7A, WRN, WT1, YWHAE, ZC3H7B
